# HP_ABNORMAL_CIRCULATING_FOLATE_CONCENTRATION

Organism: Homo sapiens
Source: MSigDB 2026.2.Hs, Human Phenotype Ontology

Abnormal circulating folate concentration. Any deviation from the normal concentration of folate in the blood circulation. []

Members (13):
AMN, CUBN, DHFR, FTCD, HLA-DQA1, HLA-DQB1, MMADHC, MTR, OTUD5, SLC19A1, SLC46A1, TCN2, ZNF699

Exact source: HP:0040087
